Organism: Schizosaccharomyces pombe
Source: PomBase single-locus phenotype annotations

Genes whose perturbation gives this phenotype (1):
- atg1 (autophagy serine/threonine protein kinase Atg1): atg1delta (deletion, cell growth assay) PMID:33064910

Further genes annotated to more specific terms (1):
- SPOM_SPCC417.09C (transcription factor)

Phenotype: loss of viability upon sulfur starvation
A cell population phenotype in which a smaller than normal proportion of cells in the population remains viable when cells the population are subject to sulfur starvation.
Identifier: FYPO:0007088
Synonyms: decreased viability upon sulfur starvation; loss of cell population viability upon sulfur starvation; loss of viability upon sulfur depletion; loss of viability upon sulfur deprivation; loss of viability upon sulfur limitation; loss of viability upon sulphur starvation
Parent terms: is a loss of viability upon nutrient depletion
Child terms with annotated genes: loss of viability in stationary phase upon sulfur starvation (1)
